Organism: Homo sapiens
Source: Enrichr library Rummagene transcription factors
Set type: gene sets mined from supplementary tables of open-access papers
Resource: https://rummagene.com/

Genes (1265):
PTMA, RASSF4, FAM241B, DOCK6, LTBP2, BPTF, GSN, ANP32B, PREX1, SLC1A6, MSI2, GALNT15, ZCCHC24, SLC16A1, USP10, CDC14B, FGF1, NEDD1, KPNA1, DNAJC8, ATP6V0E1, GABRD, RBBP6, ZNF880, NADK2,
TLN2, HIPK2, EBF1, GRIK2, GABRB3, DCAF7, RNF213, ZFR, ABCB1, ANGPT1, EHD1, FAM120A, SNRNP48, HUWE1, STK32C, SYN2, MEGF10, ACTR1A, DPP6, COL27A1, EP300, SNRPA1, PTPRS, CCDC149, TUBB4B,
SNRPB, ATP1A2, CSRNP1, THY1, KIZ, SLC16A7, GRIN2C, NOL3, NAV1, BTBD7, TGFBR3, MCF2, RIN2, CAMSAP1, TEAD1, AGBL5, ZNF397, SCRIB, SNCA, NMRAL1, SET, CUEDC1, SIVA1, ACP1, DSTN,
GPM6B, PMP2, MKKS, MKLN1, ATP5MGL, SUCLG2, DAGLB, SEPTIN7, THYN1, TPD52, GTF2F1, DCAF8, CEP350, BTN2A3P, KAT6B, WNK2, SECISBP2L, MT-ATP6, AGK, DNPH1, KLHL24, PDE1A, LRRFIP1, ZNF512, PRPF40A,
SON, CKAP5, ZXDC, ZNF664, IQSEC1, UBE2N, PTPN13, ENO1, YPEL5, UBE2D2, ZBED6, MRS2, NFATC3, EARS2, TIMP3, TXNL4A, SCARB1, RUSF1, ATXN10, MAST2, GSS, SRPK2, WWC1, GAB1, DGKE,
TRIOBP, LARP4B, TCEA2, OTUB1, GABRA1, DVL1, SPART, FAIM2, NUB1, INO80D, CDK13, TPPP, PTP4A2, PRKAB2, GSK3B, AGAP3, OCIAD1, EEF1A1, RC3H2, SAMHD1, EEF1A1P5, B4GALT7, RAB11FIP3, RBFOX2, DNAJC5,
IFT38, CAND1, FGFR1, RGS5, RHOQ, FARSB, CDC14C, ZFYVE16, CZIB, ORAI2, CLN8, LUZP1, PLEKHG2, MNDA, CD2BP2, MINK1, FGD2, DHX30, CREBRF, KLHL7, AZI2, KMT5B, GRK6, SCAF4, HSPA9,
RAPGEF3, PCYOX1L, TNRC6A, IDH3G, CSPP1, ZFTRAF1, HNRNPC, COX4I1, PITPNA, TRIL, EDF1, AP2A2, TUSC3, OPTN, HNRNPCL1, GFM1, NAV2, TFEB, RNF187, CSRNP3, KCNN3, LIFR, FOXP2, ITFG1, SLC4A4,
FIGN, NFKBIZ, PSME3IP1, MAP6D1, AKIRIN2, GNA11, GOLIM4, FBXW12, CHMP1B, SLC11A2, CEP97, TMEM67, SPON1, HADHA, EXOSC3, WDR1, RAB27A, PSMD4, BMAL2, PPP1R11, MFHAS1, OTUD4, ASAH2, CABLES1, PRSS1,
CUL3, IRF2BP2, DPCD, ZBTB47, DNASE1, OGA, SEC22C, ARMC9, CA10, KLF6, GLUL, OPA1, IL17RB, PDLIM5, STAU2, VEZF1, USP53, GPATCH2L, MAP1LC3A, AK3, APLP2, ATP5MG, MZF1, VPS35, ITGB5,
TRIM14, KCNE4, NTMT1, SOX5, NRXN3, AKAP13, EPC1, CTSB, MED16, TBL1X, SZRD1, TLE4, TMEM242, TUBB, BLVRA, MED1, HFE, ZNF462, PHF3, GFRA2, PFDN5, MAST4, MADD, EIF5AL1, DHPS,
SLC44A1, RNPC3, TGFB2, BTN2A1, PTPRM, EXOSC1, EML3, ADARB1, POU3F2, TPI1, CDK6, ZMIZ2, LINC02210-CRHR1, SRSF1, CD200, SKI, TRO, TNRC6B, STAG2, PIK3C2A, AKT3, PECAM1, TUBA1C, METTL26, POLR3C,
AFF1, LAMP2, TMEM151B, TMX4, NUP50, AGPAT1, SYNPO2, CMBL, CFLAR, SMARCA4, PCMT1, TRA2A, RBM5, EIF4EBP2, CHDH, KLF7, ARID2, SERP2, SPTBN1, RETREG2, FIBP, RAB18, ADAM22, REX1BD, PINK1,
DOCK5, CCDC50, ZBTB43, CHCHD7, KLHL5, BTF3, TBCB, TRAPPC3, TPGS2, AHCYL1, NOTCH2, GPCPD1, SSX2IP, ANAPC5, PCSK5, ATRNL1, ITPRIPL2, SPG11, OSBPL11, LARP1, YME1L1, EMC3, MRPS30, SLC6A15, LEPROT,
CEP68, ADD2, CALCOCO2, NAPA, CD44, VCAN, RFX4, B9D1, TRPS1, FKBP1C, CYB5A, STAT5B, SMARCC1, PITPNC1, CDC16, NAV3, PNPLA8, LMLN, SLCO3A1, DNM1L, OXLD1, GPAM, PARL, ATP5MC3, SEPTIN9,
GLYR1, CPEB4, AKT2, LMO3, EHF, FBXO9, GABRG2, TUBA1B, FRYL, CYB561, EZH1, CNTRL, DDX12P, PSMB2, CSNK2A1, ATP2A3, SERINC3, SLFN5, ASPH, HS6ST3, SEC14L1, TCF4, CADPS, FBXO32, GLIS3,
MAP2K4, BEND5, CAB39, NEFL, EIF3M, ERLEC1, MRPS15, KDM6A, FH, ATM, ZC3HAV1, MAFF, TAF9B, TUBB3, SERGEF, PRKCB, DIDO1, TTC17, SYNCRIP, PM20D2, SLC35E1, GAPDH, CTBP1, FAM204A, LMF1,
PEX13, SCN8A, PRDX2, IKZF4, ALDOA, GALNT1, FGFR2, ARID1B, DPP8, SRSF3, GNA12, SDHAF1, PSMB4, CABP1, NTRK2, CGNL1, FGD4, CIRBP, CMTM6, PLIN5, SAMM50, CACTIN, SPPL3, ATP2B2, USP36,
GIN1, PREP, CABYR, PARD3, SFTPB, ABHD10, SCARB2, SLC7A11, SLC7A2, CAMK2D, CACNA1E, BIN1, FOXN3, TMTC2, SEZ6L2, CHD4, GRIN1, SH3GLB2, FABP3, CSNK1G2, PLPP3, NIPAL3, MRPS22, CAPN1, TOMM22,
SLC12A7, RECQL, SAT1, APMAP, UEVLD, FN1, EPB41L4B, THRA, GABARAPL3, FOXK2, FMNL2, PPIB, NFAT5, ZNF444, RBM17, MPRIP, SCAF11, SMIM7, ANAPC16, IREB2, CLCN4, ETNK1, REV3L, SASH1, KMT2A,
ARHGEF7, PRKD3, MXRA7, RTF2, INTS11, TGFBR1, IDH3B, SMURF2, POLR1B, ANKRD12, EIF3B, DUSP8, TNXB, SKIC8, EML4, TOLLIP, APC, JUND, BNIP2, WWTR1, TJP2, G3BP1, TPM1, EIF3K, PER1,
RRP36, OAZ1, BCAS2, GATD3, CELF4, ENAH, ITPR2, PPFIBP1, SRRM2, MRPS12, ATP8A2, FGFR1OP2, SORBS1, ATP5F1D, KIF13A, PIAS2, HINT1, ACOT7, HTR2A, MYO10, IQCK, ACACB, DLC1, CARS2, KIF3C,
SRGAP1, EP400, TAF15, NASP, DPH5, MT1X, PAK1, MAPT, BRD4, CHD9, TDRKH, SLC41A3, RRBP1, AP1S2, TAF3, ANKRD11, FAM162A, PTGER3, NAA11, TPP2, PARP2, CTBP2, NHSL1, ARHGEF10L, DVL1P1,
RGS4, LIMA1, RSF1, DLG3, HLA-DQB1, DCLRE1C, AJAP1, ABCF2, PARP6, BAZ1A, TUG1, CFAP410, ABCA1, EPB41L3, TMEM97, THAP4, TRIM8, PTPN3, STMN1, ECHDC2, GABBR2, WARS1, TLR4, CBL, TXNIP,
LZTS2, SDF4, LRCH3, TRAP1, TRAK1, ZNRF1, MRPS5, UBE2L3, STMN2, RALGAPA1, PHF20L1, DDX11L8, NPAS3, NFATC2, HABP4, PQBP1, TJAP1, KPNB1, EHMT1, NEK1, CDK19, CLTB, HSP90AB1, NFIC, SPATA13,
IRGQ, FTCD, NSG1, BAG6, PSMA1, GBP2, SIK3, ATP11C, DAZAP1, VAMP2, RUVBL2, EGFR, STON2, TIMM17A, TMEM259, STYX, HP1BP3, EGR1, GSTO1, LCOR, TAOK1, BRWD1, TTC28, TXNDC15, SEMA6A,
KDM4C, KATNB1, YAP1, AURKAIP1, ECHDC1, SLC5A3, DNAJA3, PPIG, NDUFAF5, RPRD1A, CAP1, STOM, CAST, ADAM33, OSBP2, MOBP, NEO1, GART, PSMB1, DDX17, CFAP68, SRSF8, MTHFR, ZNF710, LPAR1,
DZIP3, RNF126, PHF6, SEL1L, LTBP1, HAUS2, LRP6, ITPKB, DDT, SF3B1, IVD, KANK1, SLC25A29, ATP5IF1, PNISR, N4BP2L2, INTS10, RNF17, OSER1, DCLK1, TUFM, RPLP0P6, CALD1, RPL29, ELMOD2,
IRAG1, SCN3B, FUS, DNAJA4, NCOA1, BPNT2, PKN2, GLG1, DDR2, INTS4, PAIP2, CDC42EP4, SLC60A1, ACACA, LEF1, RETREG1, PRSS3P2, PITHD1, SLIT3, SUSD4, WASF2, NXPE3, HCN2, KDM4B, MBD3,
MICALL2, FXR1, ALDH6A1, MYADM, MAP4, EIF5, CUX1, NCDN, SELENOI, ANKRD13A, KCNK7, NUCKS1, RBMS1, TPP1, GNB5, NDUFB10, SSPN, NFE2L2, VMA21, RAF1, ENTPD6, EPS15L1, RBP4, ZBTB20, PRPF31,
PRDM2, GPBP1, DDTL, COG3, PTPRF, FRMD4A, FGF14, MT2A, BMPR1B, CDC14A, ATF7IP, NAP1L5, RBM25, JUN, UROD, SLC25A14, RHBDD2, ENSA, NQO2, RIIAD1, UQCR10, IFNAR2, ACSL6, CCNT1, ADD1,
FLT1, LYRM9, HNRNPCL2, MCAM, FHL1, HIF3A, DCAF15, ENTR1, ARHGEF40, PANK2, ERO1A, CADM1, KDM5B, ZC2HC1A, PRSS2, GPER1, FBRSL1, RPL24, SLC35F3, MACROH2A1, BMP7, ICA1, NIPBL, USP34, TRA2B,
HECTD4, NACA, PLPBP, JPT1, BBX, NUDCD3, DDX11, TIRAP, PPP2CA, FNBP1, MTUS1, SLC6A2, GHITM, TOB2, TRIM27, WNK1, TRIO, LDLRAP1, SFXN5, SLC25A48, RGS7, MDM2, RIOK3, PON2, KIF9,
RPS6, FAR2, SV2B, ATP5F1C, TNPO1, PHYKPL, CPEB3, PDK4, GRHPR, LRRC58, CSNK1A1, TAF1B, RBMS3, NCAM1, BRAP, ALKBH7, MARK3, ADD3, GAS2L1, EXOSC4, SGSM2, GABARAPL1, SCN2B, GBP1, YIPF2,
COPS8, PNN, ARHGEF10, ABHD6, COL1A2, KMT2E, BICD1, PCBP2, CSNK2A3, ZNF770, COX5B, QKI, PSME3, ARF3, CEP104, CHD7, NFIA, CHD1, ADCYAP1, MCM4, CLIP1, FAM107B, KCNV1, MAPK1, MDM4,
NDUFS7, UBE3A, CLTA, CMIP, SOX2, SNX3, KLHDC10, PIEZO2, NAA38, RUFY3, RAB11A, MACF1, UTP4, IDS, KDM6B, CELF2, RNF181, ACTB, PPP2R1B, RER1, UBE2V2, ID4, NRF1, DDX28, DIPK1A,
OGT, POLR2C, EIF1, RAPH1, THUMPD3, PAFAH1B1, RIMKLB, TMCC1, SLC17A7, RWDD2B, ZEB2, CAMK2B, RAB2A, GNL1, AFF4, SLC43A3, EIF3L, CDKN2D, PTN, MRPL41, OBSL1, DIPK1B, UBC, EIF5B, ZC3H7B,
MICAL2, MED8, KIF5B, ERBIN, PGK1, DIP2A, SKP1, AKAP8L, LGALS8, TLK2, CHRM3, MFF, POU2F2, ARHGDIA, RAB31, BRK1, EFCAB14, MAP4K4, BAG5, DIAPH1, SNAP23, AP2S1, ELF1, CARHSP1, HSP90AB3P,
CCDC152, ZNF827, ZMYM5, USH1C, KIAA1217, EXOG, HNRNPUL1, GTF3A, CDC42SE1, NSD3, KIF1B, RBFOX1, USP47, NELFCD, GBP3, DLGAP4, AMER2, DNAJC1, KCTD1, TRIM38, MTO1, IL6ST, MIOS, TPM3, CEP295,
SMC3, EHD3, PAQR8, NCAPH2, RAP1GDS1, PRELP, MID1IP1, SALL3, ZFHX3, ACTG1, CDADC1, TIMM23, REXO2, EZR, ARPC4, STX7, MIER2, RHOJ, NFIB, NUMA1, ARPC5L, TENT2, TEX264, MED13L, PWP1,
YWHAZ, LUC7L3, ACKR3, TMC6, IFT43, PIGT, NSD2, GAREM1, INPP4A, NTRK3, DMAC1, ABCF2-H2BK1, ABCC5, ZNF148, SCAMP1, MCL1, WIPI2, PBXIP1, KNOP1, PPM1K, UBE2NL, MAP3K20, KCTD2, CRCP, KCNS2,
PRR11, RPLP0, PDK3, MAPRE2, XAF1, PLA2G5, HIVEP3, SPIRE2, CAMKK2, PPME1, SEPTIN8, IPO5, PPP1R3D, NR2F2, CSE1L, KCNIP2, ABHD2, GNAQ, BGN, KLC1, ASB1, PARVA, CNOT4, PEBP1, AGPAT3,
SLC15A2, HLA-DQB2, ZHX2, MAML2, FAM174B, CYLD, DCTN1, SOX9, TOR1A, EMC4, EDA, EBP, MINDY1, ANKH, DGKG, PRKG1, MTRFR, SFSWAP, DPF3, FANCM, TET2, ZSCAN18, TMBIM4, BMP2K, THRAP3,
FOXO1, RUNX1T1, PELI1, PCM1, SEZ6L, RBBP4, ACLY, HMGB3, USE1, USP14, SYMPK, LPP, MAGI1, SAP30, GFAP, GNG12, MAPK14, ZNF652, ATP5MJ, MYLK, ZNF346, SMAD5, FAF1, ANGPT2, RGS12,
SERPINB6, SMCHD1, DTNA, TMTC3, UBE2L5, RSBN1, CP, CADM3, CBX5, SLC35B1, ZBTB7A, PSMD11, PXDC1, BTN2A2, MRPL9, RPL15, MRPS26, AAK1, GNAS, ARHGEF26, TOR1AIP2, MECOM, KMT2C, MCF2L, RHEB,
RASSF8, SPG7, TRAF3IP2, METTL3, NKTR, PPP4R3A, ATP10B, MEF2C, PGM2L1, MID1, UBE2Z, UBN2, HIP1R, TCF12, VPS53, PKNOX1, DYRK4, TMEM127, SPAG9, USP42, PPP2R2C, CRHR1, PRRC2C, EIF5A, CTDSP2,
TBL1Y, SRSF5, LRP10, GFM2, HNRNPDL, KRCC1, TNXA, NPL, SEMA4F, AMER3, TNS1, KDM5A, PSEN2, AQP4, MDH2, GLS2, CLASP2, DYNLRB1, ERBB3, ACSS1, LDHB, EPHA5, ARHGEF12, DCN, ACTL6B,
PALLD, NKAIN4, GOSR2, COMMD4, XPNPEP3, LATS2, GKAP1, NUDC, RORA, ASCL1, PACS2, NIPSNAP1, CAPRIN1, HNRNPCL4, CLMN, GRAMD2B, DOP1A, PTPRN2, ADAM23, ATG5, ARMC8, N4BP1, SNAP25, ELP2, GABRA4,
OGFRL1, NOLC1, JAK1, BABAM2, UBQLN4, NRG2, EWSR1, COL5A3, ADSL, PPP1R7, ZNF207, BNIP1, IGIP, PTAR1, CPM, FKBP1A, DAAM1, SETSIP, EIF3F, RAD51C, BCL6, TCF7L2, ARRB1, MTMR4, ORC5,
SORL1, TCF3, IGFBP7, BCL9L, GPHN, SPTAN1, RPL14, LSM4, ITSN1, GLS, CACNB2, PRSS3, PYHIN1, KHSRP, STOX2, MAP2K5, CNPY2, IQGAP1, NSUN6, DNAH1, PPA2, SNAPC3, FZD8, PPARA, KIAA1549L,
BDH2, ERGIC1, TRIM2, UGGT2, TIMM23B, GAP43, SUPT7L, CLU, VPS26B, RHOBTB3, UBXN2A, EMC1, ANKRD13D, PHF21A, SOX4

Gene set: PMC4777381-pone.0150624.s006.xlsx-dif Exp AD-ZBTB38 ZBTB38
Study: PMC4777381
